Organism: Homo sapiens
Source: MSigDB 2026.2.Hs, Human Phenotype Ontology

Members (119):
- ABCA4 (ATP binding cassette subfamily A member 4)
- AGBL5 (AGBL carboxypeptidase 5)
- AHI1 (Abelson helper integration site 1)
- AHR (aryl hydrocarbon receptor)
- ARHGEF18 (Rho/Rac guanine nucleotide exchange factor 18)
- ARL2BP (ARF like GTPase 2 binding protein)
- ARL3 (ARF like GTPase 3)
- ARL6 (ARF like GTPase 6)
- ATF6 (activating transcription factor 6)
- BBS1 (Bardet-Biedl syndrome 1)
- BBS2 (Bardet-Biedl syndrome 2)
- BEST1 (bestrophin 1)
- CA4 (carbonic anhydrase 4)
- CC2D2A (coiled-coil and C2 domain containing 2A)
- CDHR1 (cadherin related family member 1)
- CERKL (CERK like autophagy regulator)
- CFAP20 (cilia and flagella associated protein 20)
- CFAP418 (cilia and flagella associated protein 418)
- CLCC1 (chloride channel CLIC like 1)
- CLEC3B (C-type lectin domain family 3 member B)
- CLRN1 (clarin 1)
- CNGA1 (cyclic nucleotide gated channel subunit alpha 1)
- CNGA3 (cyclic nucleotide gated channel subunit alpha 3)
- CNGB1 (cyclic nucleotide gated channel subunit beta 1)
- CNGB3 (cyclic nucleotide gated channel subunit beta 3)
- COQ8B (coenzyme Q8B)
- CRB1 (crumbs cell polarity complex component 1)
- CRX (cone-rod homeobox)
- DHDDS (dehydrodolichyl diphosphate synthase subunit)
- DHX38 (DEAH-box helicase 38)
- EYS (EGF-like photoreceptor maintenance factor)
- FAM161A (FAM161 centrosomal protein A)
- FOXC1 (forkhead box C1)
- FSCN2 (fascin actin-bundling protein 2, retinal)
- FSD1L (fibronectin type III and SPRY domain containing 1 like)
- GNAT2 (G protein subunit alpha transducin 2)
- GUCA1A (guanylate cyclase activator 1A)
- GUCA1B (guanylate cyclase activator 1B)
- GUCY2D (guanylate cyclase 2D, retinal)
- HGSNAT (heparan-alpha-glucosaminide N-acetyltransferase)
- HKDC1 (hexokinase domain containing 1)
- HLA-A (major histocompatibility complex, class I, A)
- IDH3A (isocitrate dehydrogenase (NAD(+)) 3 catalytic subunit alpha)
- IDH3B (isocitrate dehydrogenase (NAD(+)) 3 non-catalytic subunit beta)
- IFT140 (intraflagellar transport 140)
- IFT172 (intraflagellar transport 172)
- IFT43 (intraflagellar transport 43)
- IFT88 (intraflagellar transport 88)
- IMPDH1 (inosine monophosphate dehydrogenase 1)
- IMPG1 (interphotoreceptor matrix proteoglycan 1)
- IMPG2 (interphotoreceptor matrix proteoglycan 2)
- KIAA1549 (KIAA1549)
- KIZ (kizuna centrosomal protein)
- KLHL7 (kelch like family member 7)
- LRAT (lecithin retinol acyltransferase)
- MAK (male germ cell associated kinase)
- MERTK (MER proto-oncogene, tyrosine kinase)
- NEK2 (NIMA related kinase 2)
- NR2E3 (nuclear receptor subfamily 2 group E member 3)
- NRL (neural retina leucine zipper)
- OFD1 (OFD1 centriole and centriolar satellite protein)
- OPN1LW (opsin 1, long wave sensitive)
- OPN1MW (opsin 1, medium wave sensitive)
- PAX6 (paired box 6)
- PCARE (photoreceptor cilium actin regulator)
- PDE6A (phosphodiesterase 6A)
- PDE6B (phosphodiesterase 6B)
- PDE6C (phosphodiesterase 6C)
- PDE6G (phosphodiesterase 6G)
- PDE6H (phosphodiesterase 6H)
- PMM2 (phosphomannomutase 2)
- POMGNT1 (protein O-linked mannose N-acetylglucosaminyltransferase 1 (beta 1,2-))
- PRCD (photoreceptor disc component)
- PROM1 (prominin 1)
- PRPF3 (pre-mRNA processing factor 3)
- PRPF31 (pre-mRNA processing factor 31)
- PRPF4 (pre-mRNA splicing tri-snRNP complex factor PRPF4)
- PRPF6 (pre-mRNA processing factor 6)
- PRPF8 (pre-mRNA processing factor 8)
- PRPH2 (peripherin 2)
- RBP3 (retinol binding protein 3)
- RDH12 (retinol dehydrogenase 12)
- REEP6 (receptor accessory protein 6)
- RGR (retinal G protein coupled receptor)
- RHO (rhodopsin)
- RLBP1 (retinaldehyde binding protein 1)
- RNU4-2 (RNA, U4 small nuclear 2)
- RNU6-1 (RNA, U6 small nuclear 1)
- RNU6-2 (RNA, U6 small nuclear 2)
- RNU6-8 (RNA, U6 small nuclear 8)
- RNU6-9 (RNA, U6 small nuclear 9)
- ROM1 (retinal outer segment membrane protein 1)
- RP1 (RP1 axonemal microtubule associated)
- RP1L1 (RP1 like 1)
- RP2 (RP2 activator of ARL3 GTPase)
- RP9 (RP9 pre-mRNA splicing factor)
- RPE65 (retinoid isomerohydrolase RPE65)
- RPGR (retinitis pigmentosa GTPase regulator)
- SAG (S-antigen visual arrestin)
- SAXO6 (stabilizer of axonemal microtubules 6)
- SCAPER (S-phase cyclin A associated protein in the ER)
- SELENOI (selenoprotein I)
- SEMA4A (semaphorin 4A)
- SLC24A5 (solute carrier family 24 member 5)
- SLC6A6 (solute carrier family 6 member 6)
- SLC7A14 (solute carrier family 7 member 14)
- SNRNP200 (small nuclear ribonucleoprotein U5 subunit 200)
- SPATA7 (spermatogenesis associated 7)
- TIMP3 (TIMP metallopeptidase inhibitor 3)
- TMEM216 (transmembrane protein 216)
- TOPORS (TOP1 binding arginine/serine rich protein, E3 ubiquitin ligase)
- TRIM44 (TRIM family member 44)
- TRNT1 (tRNA nucleotidyl transferase 1)
- TTC8 (tetratricopeptide repeat domain 8)
- TUB (TUB bipartite transcription factor)
- TULP1 (TUB like protein 1)
- USH2A (usherin)
- ZNF408 (zinc finger protein 408)
- ZNF513 (zinc finger protein 513)

Set: HP_ABNORMAL_RETINAL_MORPHOLOGY_ON_MACULAR_OCT
Abnormal retinal morphology on macular OCT
Exact source: HP:0030612
